Distal limb bud cell, Limb bud
Mus musculus, CellMarker 2.0

Papers: Modeling uniquely human gene regulatory function via targeted humanization of the mouse genome. Nature communications 2022 (PMID 35027568)
Tissue: Limb bud
Condition: normal

Marker genes (1):
- Meis1 (Meis homeobox 1): experiment (PMID 35027568)
